DHRS4 (Homo sapiens): relations recorded in curated interaction databases

DHRS4 interacts with ABHD11 (BioGRID) [PMID 27499296]; ACADVL (IntAct/BioGRID) [PMID 28514442, 33961781]; AGPS (BioGRID) [PMID 34079125]; AIFM2 (BioGRID) [PMID 33961781]; ALDH1B1 (IntAct/BioGRID) [PMID 26186194, 28514442, 33961781]; AQP3 (BioGRID) [PMID 33961781]; ATP5F1D (IntAct/BioGRID) [PMID 28514442, 33961781]; ATP5F1E (BioGRID) [PMID 27499296]; BCKDHA (BioGRID) [PMID 27499296]; BDH2 (BioGRID) [PMID 33961781]; BIRC7 (IntAct/BioGRID) [PMID 26186194, 28514442, 33961781]; BOLA1 (BioGRID) [PMID 27499296]; BSG (BioGRID) [PMID 34709727]; C1QTNF9 (IntAct/BioGRID) [PMID 26186194, 28514442, 33961781]; CAT (IntAct/BioGRID) [PMID 29568061]; CDKN1B (BIND) [PMID 15469821, 15735731]; CHCHD2 (BioGRID) [PMID 27499296]; CLPB (BioGRID) [PMID 27499296]; CLPP (BioGRID) [PMID 31056398]; COX6A1 (BioGRID) [PMID 33961781]; CST11 (BioGRID) [PMID 33961781]; CYP2B6 (IntAct/BioGRID) [PMID 28514442, 33961781]; DGKA (BioGRID) [PMID 33961781]; DHRS3 (BioGRID) [PMID 33961781]; DHRS4L2 (IntAct/BioGRID) [PMID 26186194, 28514442, 33961781].
DHRS4 interacts with DKK2 (BioGRID) [PMID 33961781]; DMGDH (BioGRID) [PMID 33961781]; DUSP13A (BioGRID) [PMID 27432908]; DUSP13B (BioGRID) [PMID 27432908]; ECH1 (BioGRID) [PMID 27499296]; EHHADH (BioGRID) [PMID 27499296]; ESR1 (BioGRID) [PMID 23403292]; ESR2 (BioGRID) [PMID 29509190]; FAHD1 (BioGRID) [PMID 33961781]; FBP1 (BioGRID) [PMID 32041737]; FOXA1 (BioGRID) [PMID 30572598]; GLRX5 (BioGRID) [PMID 27499296]; GSX1 (BioGRID) [PMID 33961781]; HEXA (IntAct/BioGRID) [PMID 28514442, 33961781]; HHIPL1 (BioGRID) [PMID 33961781]; HNF4A (BIND) [PMID 14988562]; HSD17B14 (BioGRID) [PMID 33961781]; HSF1 (BioGRID) [PMID 36339263]; JTB (BIND) [PMID 15070733, 15469821]; KLHL6 (IntAct/BioGRID) [PMID 28514442, 33961781]; LMO2 (IntAct/BioGRID) [PMID 28514442, 33961781]; LY6G5C (BioGRID) [PMID 33961781]; MAGEA9 (BioGRID) [PMID 33961781]; MAGEA9B (BioGRID) [PMID 33961781]; MRPL13 (BioGRID) [PMID 27499296, 33961781].
DHRS4 interacts with MRPL37 (IntAct/BioGRID) [PMID 26186194, 28514442, 33961781]; NAT14 (BioGRID) [PMID 33961781]; NDUFA10 (IntAct/BioGRID) [PMID 26186194, 28514442, 33961781]; NDUFA5 (BioGRID) [PMID 27499296]; NDUFAF3 (BioGRID) [PMID 27499296]; NDUFAF5 (BioGRID) [PMID 27499296]; NDUFAF8 (BioGRID) [PMID 27499296]; NDUFS2 (BioGRID) [PMID 27499296, 33961781]; NDUFS3 (BioGRID) [PMID 27499296]; NRDC (BioGRID) [PMID 27499296]; ONECUT1 (BIND) [PMID 14988562]; OXSM (BioGRID) [PMID 26344197]; PCCB (BioGRID) [PMID 33961781]; PDE12 (BioGRID) [PMID 33961781]; PDHA1 (IntAct/BioGRID) [PMID 29128334]; PEX14 (IntAct/BioGRID) [PMID 21525035]; PEX5 (BioGRID) [PMID 20178365, 22002062, 30378028]; PHYHIPL (BioGRID) [PMID 27499296]; PITRM1 (BioGRID) [PMID 27499296]; PLAUR (IntAct/BioGRID) [PMID 26186194, 28514442, 33961781]; PMPCA (BioGRID) [PMID 27499296]; PMPCB (BioGRID) [PMID 27499296]; POLDIP2 (BioGRID) [PMID 27499296]; PRDX3 (IntAct/BioGRID) [PMID 26186194, 28514442, 33961781]; PRELP (IntAct/BioGRID) [PMID 26186194, 28514442, 33961781].
DHRS4 interacts with PRSS16 (BioGRID) [PMID 33961781]; QPCT (IntAct/BioGRID) [PMID 26186194, 28514442, 33961781]; RB1 (BIND) [PMID 15469821]; RCC1L (BioGRID) [PMID 27499296]; RICTOR (BioGRID) [PMID 17461779]; SINHCAF (IntAct/BioGRID) [PMID 28514442, 33961781]; SKP1 (BIND) [PMID 15070733, 15469821]; SLC25A3 (BioGRID) [PMID 33961781]; SUN2 (IntAct/BioGRID) [PMID 28514442, 33961781]; TMEM70 (IntAct/BioGRID) [PMID 28514442, 33961781]; TP53 (BioGRID) [PMID 25144556]; TRIM43 (IntAct/BioGRID) [PMID 28514442, 33961781]; TRIM67 (BioGRID) [PMID 36215168]; TUBA8 (BioGRID) [PMID 27499296]; WEE1 (BIND) [PMID 15070733]; ZRANB1 (BioGRID) [PMID 35944360]; ZUP1 (BioGRID) [PMID 29576527].